Organism: Sus scrofa
Source: Gene Ontology annotations
Aspect: molecular function
Evidence codes: IEA electronic annotation; ISS sequence or structural similarity

Genes annotated directly (3):
- PLCB3: enables, IEA
- PLCG1: enables, IEA
- PLCD4: enables, ISS; IEA

GO term: phosphatidylinositol phospholipase C activity
Catalysis of the reaction: a 1,2-diacyl-sn-glycero-3-phospho-(1D-myo-inositol) + H2O = 1D-myo-inositol 1-phosphate + a 1,2-diacyl-sn-glycerol + H+.
Identifier: GO:0120548
Synonyms: phosphatidylinositol phospholipase C-type activity
Parent terms: is a C-type glycerophospholipase activity
